Organism: Homo sapiens
Source: INOH, ConsensusPathDB

Genes (62):
- PSMB5 (proteasome 20S subunit beta 5)
- PSMD5 (proteasome 26S subunit, non-ATPase 5)
- PSMD3 (proteasome 26S subunit, non-ATPase 3)
- PSMB4 (proteasome 20S subunit beta 4)
- MAP2K1 (mitogen-activated protein kinase kinase 1)
- PSMB7 (proteasome 20S subunit beta 7)
- PSMC4 (proteasome 26S subunit, ATPase 4)
- MAPK10 (mitogen-activated protein kinase 10)
- JUN (Jun proto-oncogene, AP-1 transcription factor subunit)
- TRAF6 (TNF receptor associated factor 6)
- PSMC5 (proteasome 26S subunit, ATPase 5)
- PSMB10 (proteasome 20S subunit beta 10)
- TAB1 (TGF-beta activated kinase 1 (MAP3K7) binding protein 1)
- PSMD7 (proteasome 26S subunit, non-ATPase 7)
- IRAK4 (interleukin 1 receptor associated kinase 4)
- PSMB2 (proteasome 20S subunit beta 2)
- MAP2K3 (mitogen-activated protein kinase kinase 3)
- MAPK8 (mitogen-activated protein kinase 8)
- TOLLIP (toll interacting protein)
- PSMB3 (proteasome 20S subunit beta 3)
- PSMA1 (proteasome 20S subunit alpha 1)
- PEDS1 (plasmanylethanolamine desaturase 1)
- TAB2 (TGF-beta activated kinase 1 (MAP3K7) binding protein 2)
- PSMD2 (proteasome 26S subunit ubiquitin receptor, non-ATPase 2)
- PSMD6 (proteasome 26S subunit, non-ATPase 6)
- MAPK9 (mitogen-activated protein kinase 9)
- MAP2K4 (mitogen-activated protein kinase kinase 4)
- MAP3K7 (mitogen-activated protein kinase kinase kinase 7)
- PSMA5 (proteasome 20S subunit alpha 5)
- MAP2K5 (mitogen-activated protein kinase kinase 5)
- PSMA2 (proteasome 20S subunit alpha 2)
- PSMC1 (proteasome 26S subunit, ATPase 1)
- TLR4 (toll like receptor 4)
- MYD88 (MYD88 innate immune signal transduction adaptor)
- PSMB6 (proteasome 20S subunit beta 6)
- PSMD1 (proteasome 26S subunit, non-ATPase 1)
- PSMC3 (proteasome 26S subunit, ATPase 3)
- MAP2K7 (mitogen-activated protein kinase kinase 7)
- PSMD8 (proteasome 26S subunit, non-ATPase 8)
- LBP (lipopolysaccharide binding protein)
- UBE2V1 (ubiquitin conjugating enzyme E2 V1)
- PSMD11 (proteasome 26S subunit, non-ATPase 11)
- CD14 (CD14 molecule)
- PSMD12 (proteasome 26S subunit, non-ATPase 12)
- PSMA4 (proteasome 20S subunit alpha 4)
- PEDS1-UBE2V1 (PEDS1-UBE2V1 readthrough)
- PSMD13 (proteasome 26S subunit, non-ATPase 13)
- PSMD4 (proteasome 26S subunit ubiquitin receptor, non-ATPase 4)
- PSMB8 (proteasome 20S subunit beta 8)
- PSMD10 (proteasome 26S subunit, non-ATPase 10)
- PSMA3 (proteasome 20S subunit alpha 3)
- UBE2N (ubiquitin conjugating enzyme E2 N)
- PSMA7 (proteasome 20S subunit alpha 7)
- PSMC2 (proteasome 26S subunit, ATPase 2)
- MAP2K6 (mitogen-activated protein kinase kinase 6)
- PSMB9 (proteasome 20S subunit beta 9)
- LY96 (lymphocyte antigen 96)
- PSMD9 (proteasome 26S subunit, non-ATPase 9)
- PSMB1 (proteasome 20S subunit beta 1)
- MAP2K2 (mitogen-activated protein kinase kinase 2)
- IRAK1 (interleukin 1 receptor associated kinase 1)
- PSMA6 (proteasome 20S subunit alpha 6)

Pathway: TLR JNK
